Organism: Canis lupus familiaris
Source: Gene Ontology annotations
Aspect: biological process
Evidence codes: IEA electronic annotation

Genes annotated directly (1):
- TRAF3IP2 (TRAF3 interacting protein 2): involved in, IEA

GO term: eosinophil homeostasis
The process of regulating the proliferation and elimination of eosinophils such that the total number of eosinophils within a whole or part of an organism is stable over time in the absence of an outside stimulus.
Identifier: GO:1990959
Synonyms: eosinocyte homeostasis; eosinophilic granulocyte homeostasis; eosinophilic leucocyte homeostasis; eosinophilic leukocyte homeostasis
Parent terms: is a leukocyte homeostasis; is a myeloid cell homeostasis
